ATP-dependent topological DNA co-entrapment activity
Candida parapsilosis CDC317, Gene Ontology annotations

A DNA binding activity in which a protein complex interacts with at least one DNA duplex to encircle the DNA molecules with a loose fitting ring.

Identifier: GO:0061776
Synonyms: ATP-dependent ring closure activity
Parent terms: is a double-stranded DNA binding
Aspect: molecular function
Evidence codes: IEA electronic annotation

Genes annotated directly (2):
- SMC1 (cohesin subunit): contributes to, IEA
- SMC3 (cohesin subunit): contributes to, IEA
